Organism: Drosophila melanogaster
Source: FlyBase phenotype annotations (phenotypic class, or the anatomical structure affected)

Genes whose perturbation gives this phenotype (2):
- Psc (Posterior sex combs): Psc<hs.PS> PMID:8313990
- Su(z)2 (Suppressor of zeste 2): Su(z)2<hs.PS> PMID:8313990

Phenotype: ventral double row
